mutation frequency: increased (part 2 of 2)
Saccharomyces cerevisiae S288C, Saccharomyces Genome Database phenotype annotations

The frequency with which mutations occur.

Child terms with annotated genes: mutation frequency: increased (hydrogen peroxide) (4); mutation frequency: increased (4-nitroquinoline N-oxide) (6); mutation frequency: increased (bleomycin A5) (1); mutation frequency: increased (dUTP) (1); mutation frequency: increased (antimycin A) (2); mutation frequency: increased (methyl methanesulfonate) (2); mutation frequency: increased (cadmium sulfate) (1); mutation frequency: increased (aflatoxin B1) (1); mutation frequency: increased (bleomycin) (2)

Genes whose perturbation gives this phenotype, continued:
- ISW1: null, systematic mutation set, mulitple GCR assays PMID:27071721
- CHL1: null, systematic mutation set, mulitple GCR assays PMID:27071721
- MMP1: null, systematic mutation set, mulitple GCR assays PMID:27071721
- SIR2: null, classical genetics, age-dependent (day 1-3) increase in frequency of canavanine resistance; 2-4 fold PMID:16286010; null, systematic mutation set PMID:22363205; null, heterozygous diploid, large-scale survey, SNV rates are elevated relative to wt with a significance level of P < 0.05 PMID:41051315
- SNU114: conditional, classical genetics, permissive temperature (25°C) PMID:24336748
- RPL13B: null, systematic mutation set, elevated spontaneous mutation rate, based on a mother enrichment program escaper formation rate of a PMID:31854076
- RAD3: reduction of function, classical genetics PMID:388212; reduction of function, classical genetics PMID:339064; unspecified, classical genetics PMID:2174856
- PAU24: null, homozygous diploid, increased microsatellite instability (MSI) PMID:23667739
- TSA1: null, classical genetics PMID:12972632; null, systematic mutation set PMID:12972632; null, classical genetics, increased base substitutions, frameshifts, and gross chromosomal rearrangements PMID:19543365; 7 more
- MHR1: null, large-scale survey PMID:25170845
- SPO7: null, systematic mutation set, mulitple GCR assays PMID:27071721
- NSE3: reduction of function, classical genetics, increased rate of gross chromosomal rearrangement (GCR) PMID:18585101
- USE1: conditional, classical genetics, permissive temperature (25°C) PMID:24336748; null, heterozygous diploid, large-scale survey, SNV rates are elevated relative to wt with a significance level of P < 0.001 PMID:41051315
- DNL4: null, classical genetics, increased rate of gross chromosomal rearrangement (GCR) PMID:18585101
- TOF2: null, systematic mutation set, mulitple GCR assays PMID:27071721
- DDL1: null, large-scale survey PMID:25170845
- WSS1: null, systematic mutation set, mulitple GCR assays PMID:27071721
- MAS1: conditional, classical genetics, permissive temperature (25°C) PMID:24336748
- YDR248C: overexpression, systematic mutation set, increased forward mutation rate of the CAN1 marker; dosage mutator (dMutator) gene PMID:27585847
- MEC1: null, systematic mutation set, mulitple GCR assays PMID:27071721
- UNG1 (uracil-DNA glycosylase): reduction of function, classical genetics PMID:3519585; null, systematic mutation set PMID:12972632; null, systematic mutation set, increased rate of mutation based on the CAN1 inactivation assay for mispaired bases, frameshifts or  PMID:31647103; 1 more
- RAD10: null, systematic mutation set, increased rate of mutation based on the CAN1 inactivation assay for mispaired bases, frameshifts or  PMID:31647103; null, systematic mutation set, elevated spontaneous mutation rate, based on a mother enrichment program escaper frequency of >75%,  PMID:31854076; null, homozygous diploid, large-scale survey, SNV rates are elevated relative to wt with a significance level of P < 0.001 PMID:41051315
- SUA5: repressible, classical genetics PMID:24336748
- MPH1: null, systematic mutation set, mulitple GCR assays PMID:27071721; null, classical genetics, forward mutation rate of CAN1 increased 11-fold using fluctuation analysis PMID:27585847; overexpression, classical genetics, forward mutation rate of CAN1 increased 224-fold using fluctuation analysis; DEAH-box function and R PMID:27585847; 3 more
- SRC1: null, systematic mutation set, mulitple GCR assays PMID:27071721
- MCM5: conditional, classical genetics, permissive temperature (25°C) PMID:24336748; overexpression, systematic mutation set, increased forward mutation rate of the CAN1 marker; dosage mutator (dMutator) gene PMID:27585847
- SRB2: overexpression, systematic mutation set, increased forward mutation rate of the CAN1 marker; dosage mutator (dMutator) gene PMID:27585847
- KCH1: null, systematic mutation set, mulitple GCR assays PMID:27071721
- RNR1: null, systematic mutation set, mulitple GCR assays PMID:27071721; reduction of function, classical genetics, Increased rates of hom3-10 (Thr+) and lys2-10A (Lys+) frameshift reversion PMID:30462295; reduction of function, classical genetics, Increased rates of inactivation of CAN1 gene (CanR) and hom3-10 (Thr+) frameshift reversion PMID:30462295; 1 more
- COS10: null, systematic mutation set, elevated spontaneous mutation rate, based on a mother enrichment program escaper formation rate of a PMID:31854076
- SOD1: null, classical genetics PMID:12972632; null, systematic mutation set PMID:12972632; null, homozygous diploid, large-scale survey, SNV rates are elevated relative to wt with a significance level of P < 0.001; SNV rate is increased  PMID:41051315
- RAD54: null, systematic mutation set PMID:12972632; null, systematic mutation set, mulitple GCR assays PMID:27071721; overexpression, systematic mutation set, increased forward mutation rate of the CAN1 marker; dosage mutator (dMutator) gene PMID:27585847; 3 more
- HOS2: null, systematic mutation set PMID:22363205; null, systematic mutation set, mulitple GCR assays PMID:27071721
- POL32: null, systematic mutation set, mulitple GCR assays PMID:27071721; null, homozygous diploid, large-scale survey, SNV rates are elevated relative to wt with a significance level of P < 0.01; small indel rates are e PMID:41051315
- YAP1: null, classical genetics PMID:12972632; null, systematic mutation set PMID:12972632; null, classical genetics, spontaneous mutation rate is increased 3 times relative to wt PMID:27838435; 2 more
- TFB5: null, heterozygous diploid, large-scale survey, SNV rates are elevated relative to wt with a significance level of P < 0.05 PMID:41051315
- RMD5 (ubiquitin-protein ligase RMD5): null, systematic mutation set, mulitple GCR assays PMID:27071721
- SKN7: null, classical genetics PMID:12972632; null, systematic mutation set PMID:12972632; null, systematic mutation set, mulitple GCR assays PMID:27071721; 2 more
- YHL026C: null, systematic mutation set, mulitple GCR assays PMID:27071721
- MMS2: null, systematic mutation set PMID:12972632; null, systematic mutation set, mulitple GCR assays PMID:27071721; null, systematic mutation set, increased rate of mutation based on the CAN1 inactivation assay for mispaired bases, frameshifts or  PMID:31647103; 1 more
- NAT3: null, systematic mutation set, elevated spontaneous mutation rate, based on a mother enrichment program escaper frequency of >75%,  PMID:31854076
- SLX4: null, classical genetics PMID:17636031
- ARC40: overexpression, systematic mutation set, increased forward mutation rate of the CAN1 marker; dosage mutator (dMutator) gene PMID:27585847
- ADE12: null, classical genetics, SD plus adenine (7 μg/ml) and hypoxanthine (2 μg/ml), 5-fold increase in the spontaneous mutation frequency at the CAN1 locus PMID:40331943
- RAD23: null, homozygous diploid, large-scale survey, SNV rates are elevated relative to wt with a significance level of P < 0.01 PMID:41051315
- CTF18: overexpression, systematic mutation set, increased forward mutation rate of the CAN1 marker; dosage mutator (dMutator) gene PMID:27585847
- HBT1: null, systematic mutation set, elevated spontaneous mutation rate, based on a mother enrichment program escaper formation rate of a PMID:31854076
- RPP1A (ribosomal protein P1 RPP1A): null, systematic mutation set, elevated spontaneous mutation rate, based on a mother enrichment program escaper formation rate of a PMID:31854076
- PHR1: null, systematic mutation set, mulitple GCR assays PMID:27071721; null, homozygous diploid, large-scale survey, SNV and small indel rates are elevated relative to wt with a significance level of P < 0.05 PMID:41051315
- RNH202: null, systematic mutation set, mulitple GCR assays PMID:27071721; null, classical genetics PMID:30975634; reduction of function, classical genetics PMID:30975634
- MMS21: reduction of function, classical genetics, increased rate of gross chromosomal rearrangement (GCR) PMID:18585101; reduction of function, homozygous diploid PMID:24185997; null, heterozygous diploid, large-scale survey, SNV rates are elevated relative to wt with a significance level of P < 0.001 PMID:41051315
- YKU80: null, systematic mutation set, mulitple GCR assays PMID:27071721
- RAD28: overexpression, classical genetics, UV irradiation (10-20 J/m2) PMID:8830695; null, homozygous diploid, large-scale survey, SNV rates are elevated relative to wt with a significance level of P < 0.01; small indel rates are e PMID:41051315
- SFL1: null, systematic mutation set, mulitple GCR assays PMID:27071721
- POL30: reduction of function, classical genetics PMID:18245822; null, heterozygous diploid, large-scale survey, SNV rates are elevated relative to wt with a significance level of P < 0.001; small indel rates are  PMID:41051315
- HOS3: null, systematic mutation set PMID:22363205
- SMC6: conditional, classical genetics, increased rate of gross chromosomal rearrangement (GCR) PMID:18585101
- GPI17: overexpression, systematic mutation set, increased forward mutation rate of the CAN1 marker; dosage mutator (dMutator) gene PMID:27585847
- POL1: conditional, classical genetics, permissive temperature (30°C) PMID:24336748
- CTF4: null, systematic mutation set, mulitple GCR assays PMID:27071721
- PIF1: null, systematic mutation set PMID:12972632; null, classical genetics PMID:19424434; reduction of function, classical genetics, increased rate of gross chromosomal rearrangement (GCR) PMID:18585101; 9 more
- SED5: overexpression, classical genetics, mutator; ~1.4-fold increase (Log2) in spontaneous mutagenesis in a strain induced to form heritable  PMID:42263676
- MRE11: null, systematic mutation set PMID:12972632; null, classical genetics, increased rate of gross chromosomal rearrangement (GCR) PMID:18585101; null, systematic mutation set, mulitple GCR assays PMID:27071721; 1 more
- SHU1: null, classical genetics PMID:12972632; null, systematic mutation set PMID:12972632; null, classical genetics, mutant displays increased mutator phenotype measured by spontaneous and MMS-induced CAN1 mutation ra PMID:15654096; 2 more
- NTG1: null, classical genetics, Canavanine reversion assay; 2-fold increase in resistance PMID:9545197; null, homozygous diploid, large-scale survey, SNV rates are elevated relative to wt with a significance level of P < 0.01 PMID:41051315
- YGL177W: null, systematic mutation set, elevated spontaneous mutation rate, based on a mother enrichment program escaper frequency of >75%,  PMID:31854076
- MRPL25: null, classical genetics, 2-fold increase in spontaneous frequency of single nucleotide variants PMID:33093184; null, classical genetics, elevated spontaneous SNV and INDEL rates PMID:36979436
- POL2: reduction of function, classical genetics, elevated spontaneous mutation rate; 12-fold increase in the forward mutation rate at URA3 and 9-fold PMID:8107676; reduction of function, classical genetics, increased spontaneous mutation rate at six loci from 5- to 43-fold, an average of a 22-fold increase PMID:1658784; reduction of function, classical genetics, ~2- to 8-fold elevated spontaneous substitution and frameshift mutation rate using forward mutations PMID:18245343; 14 more
- UMP1: null, classical genetics, rate of spontaneous mutations per generation increased 3.5 fold PMID:17909815; null, systematic mutation set, mulitple GCR assays PMID:27071721; null, homozygous diploid, large-scale survey, SNV rates are elevated relative to wt with a significance level of P < 0.01; chromosomal gain/loss r PMID:41051315
- PCD1: null, classical genetics, ~14-fold higher mutation frequency than observed in wild type PMID:15475388
- UBA4 (Uba4p): null, systematic mutation set, elevated spontaneous mutation rate, based on a mother enrichment program escaper formation rate of a PMID:31854076
- SEM1: null, systematic mutation set, mulitple GCR assays PMID:27071721; null, systematic mutation set, elevated spontaneous mutation rate, based on a mother enrichment program escaper formation rate of a PMID:31854076
- RAD27: null, classical genetics PMID:7814325; null, systematic mutation set PMID:12972632; null, classical genetics PMID:19424434; 8 more
- RTT101: null, systematic mutation set, mulitple GCR assays PMID:27071721
- TOP1: overexpression, systematic mutation set, increased forward mutation rate of the CAN1 marker; dosage mutator (dMutator) gene PMID:27585847; reduction of function, classical genetics PMID:41009588
- CDC7: overexpression, classical genetics, UV, increased reversion of lys2-1 allele in response to UV PMID:3275871
- COX20: null, large-scale survey PMID:25170845
- RAD26: overexpression, classical genetics, UV irradiation (10-20 J/m2) PMID:8830695; null, homozygous diploid, large-scale survey, SNV rates are elevated relative to wt with a significance level of P < 0.001; small indel rates are  PMID:41051315
- MLH1: null, classical genetics PMID:8264608; null, classical genetics, 22,000-fold increase in the Lys+ reversion rate (lys2::InsE-A14), >85-fold increase in the His+ reve PMID:10082584; overexpression, classical genetics, 4,400-fold increase in the Lys+ reversion rate (lys2::InsE-A14), >50-fold increase in the His+ rever PMID:10082584; 31 more
- RAD14: null, systematic mutation set, increased rate of mutation based on the CAN1 inactivation assay for mispaired bases, frameshifts or  PMID:31647103; null, homozygous diploid, large-scale survey, SNV rates are elevated relative to wt with a significance level of P < 0.001; small indel rates are  PMID:41051315
- RAD33: null, homozygous diploid, large-scale survey, SNV rates are elevated relative to wt with a significance level of P < 0.01 PMID:41051315
- MSH2: null, classical genetics, microsatellite instability PMID:8631743; null, systematic mutation set PMID:12972632; null, systematic mutation set, mulitple GCR assays PMID:27071721; 5 more
- CKB2: null, systematic mutation set, mulitple GCR assays PMID:27071721
- SPT21: null, systematic mutation set, mulitple GCR assays PMID:27071721
- MDG1: overexpression, systematic mutation set, increased forward mutation rate of the CAN1 marker; dosage mutator (dMutator) gene PMID:27585847
- MLH3: null, classical genetics PMID:23316435; null, systematic mutation set, increased rate of mutation based on the lys2–10A frameshift reversion reporter, a measure for repair PMID:31647103
- SMC1: overexpression, systematic mutation set, increased forward mutation rate of the CAN1 marker; dosage mutator (dMutator) gene PMID:27585847
- RTT105: null, systematic mutation set, mulitple GCR assays PMID:27071721; null, classical genetics, GCR assay for gross chromosomal rearrangements PMID:30065069; null, homozygous diploid, leading- and lagging-strand CEB1 is unstable; rearrangement frequency reaches 100% in both PMID:32190820
- EXO1: null, systematic mutation set, mulitple GCR assays PMID:27071721; null, systematic mutation set, increased rate of mutation based on both the lys2–10A frameshift reversion reporter, a measure for r PMID:31647103; null, homozygous diploid, large-scale survey, SNV and small indel rates are elevated relative to wt with a significance level of P < 0.001 PMID:41051315
- MGT1 (methylated-DNA--protein-cysteine methyltransferase): null, classical genetics PMID:1641326; null, heterozygous diploid, large-scale survey, SNV rates are elevated relative to wt with a significance level of P < 0.05 PMID:41051315
- SHE3: overexpression, systematic mutation set, increased forward mutation rate of the CAN1 marker; dosage mutator (dMutator) gene PMID:27585847
- APN1: null, classical genetics, increased rate of spontaneous mutation; 8-fold elevated at ade2 locus and 2-fold elevated at lys2 lo PMID:10022867; null, homozygous diploid, large-scale survey, SNV rates are elevated relative to wt with a significance level of P < 0.05 PMID:41051315
- SRP40: null, systematic mutation set, elevated spontaneous mutation rate, based on a mother enrichment program escaper frequency of >75%,  PMID:31854076
- ASF1: null, classical genetics PMID:15542840; null, systematic mutation set, mulitple GCR assays PMID:27071721; null, homozygous diploid, large-scale survey, SNV, small indel, segmental duplication/deletion and chromosomal gain/loss rates are elevated relati PMID:41051315
- CSM2: null, classical genetics PMID:12972632; null, systematic mutation set PMID:12972632; null, classical genetics, mutant displays increased mutator phenotype measured by spontaneous and MMS-induced CAN1 mutation ra PMID:15654096; 3 more
- APL1: null, systematic mutation set, elevated spontaneous mutation rate, based on a mother enrichment program escaper frequency of >75%,  PMID:31854076
- MRN1: overexpression, classical genetics, mutator; ~1.6-fold increase (Log2) in spontaneous mutagenesis in a strain induced to form heritable  PMID:42263676
- POL12: conditional, classical genetics, permissive temperature (30°C) PMID:24336748
- XRS2: null, systematic mutation set PMID:12972632; null, systematic mutation set, mulitple GCR assays PMID:27071721; null, systematic mutation set, increased rate of mutation based on the CAN1 inactivation assay for mispaired bases, frameshifts or  PMID:31647103; 1 more
- EAF1: null, systematic mutation set, mulitple GCR assays PMID:27071721
- SIC1: null, systematic mutation set, mulitple GCR assays PMID:27071721
- MAG1: null, homozygous diploid, large-scale survey, SNV rates are elevated relative to wt with a significance level of P < 0.001 and segmental duplicati PMID:41051315
- MUS81: null, systematic mutation set, mulitple GCR assays PMID:27071721
- NOP8 (Nop8p): conditional, classical genetics, permissive temperature (30°C) PMID:24336748
- RRM3: overexpression, classical genetics, forward mutation rate of CAN1 increased 2-fold using fluctuation analysis; dosage mutator (dMutator) PMID:27585847; overexpression, systematic mutation set, increased forward mutation rate of the CAN1 marker; dosage mutator (dMutator) gene PMID:27585847; null, classical genetics, 2-fold increase in spontaneous mutation rate in a forward mutation assay using the CAN1 reporter, su PMID:36533450; 1 more
- RAD17: null, classical genetics, increased rate of gross chromosomal rearrangement (GCR) PMID:18585101; null, systematic mutation set, mulitple GCR assays PMID:27071721; null, systematic mutation set, increased rate of mutation based on the CAN1 inactivation assay for mispaired bases, frameshifts or  PMID:31647103; 1 more
- DUN1: null, classical genetics, increased rate of gross chromosomal rearrangement (GCR) PMID:18585101; null, systematic mutation set, mulitple GCR assays PMID:27071721; null, homozygous diploid, large-scale survey, SNV, small indel, and chromosomal gain/loss rates are elevated relative to wt with a significance le PMID:41051315
- XRN1: null, systematic mutation set, elevated spontaneous mutation rate, based on a mother enrichment program escaper formation rate of a PMID:31854076
- FZO1: null, large-scale survey PMID:25170845
- PET309: null, large-scale survey PMID:25170845
- ABF2: null, large-scale survey PMID:25170845
- STE50: null, systematic mutation set, mulitple GCR assays PMID:27071721
- HAA1: overexpression, classical genetics, mutator; ~10.5-fold increase (Log2) in spontaneous mutagenesis in a strain induced to form heritable PMID:42263676
- DPB3: null, classical genetics, modest mutator phenotype; spontaneous reversion rate elevated at his1-7 (2.2-fold), ade2-1 (2.6-fold PMID:1923754; null, homozygous diploid, large-scale survey, SNV and small indel rates are elevated relative to wt with a significance level of P < 0.001 PMID:41051315
- YNK1: null, classical genetics, UV irradiation PMID:18983998; null, homozygous diploid, large-scale survey, SNV rates are elevated relative to wt with a significance level of P < 0.001 PMID:41051315
- SLX8: null, systematic mutation set, mulitple GCR assays PMID:27071721; null, classical genetics, increased spontaneous mutation accumulation on days 0, 4, and 7 of aging reaching significance on al PMID:39730145
- MET7: null, classical genetics, 9-fold increase in the rate of mutation based on the CAN1 inactivation assay for mispaired bases, fr PMID:31647103; null, systematic mutation set, increased rate of mutation based on the CAN1 inactivation assay for mispaired bases, frameshifts or  PMID:31647103
- NFT1: null, systematic mutation set, elevated spontaneous mutation rate, based on a mother enrichment program escaper formation rate of a PMID:31854076
- OMA1: overexpression, systematic mutation set, increased forward mutation rate of the CAN1 marker; dosage mutator (dMutator) gene PMID:27585847
- CHK1: null, classical genetics, increased rate of gross chromosomal rearrangement (GCR) PMID:18585101; null, systematic mutation set, mulitple GCR assays PMID:27071721; null, homozygous diploid, large-scale survey, SNV rates are elevated relative to wt with a significance level of P < 0.05 PMID:41051315
- TFB1: null, heterozygous diploid, large-scale survey, SNV rates are elevated relative to wt with a significance level of P < 0.001 PMID:41051315
- TAF2: overexpression, systematic mutation set, increased forward mutation rate of the CAN1 marker; dosage mutator (dMutator) gene PMID:27585847
- CDC73: null, systematic mutation set, mulitple GCR assays PMID:27071721
- TOP3: null, classical genetics, increased rate of gross chromosomal rearrangement (GCR) PMID:18585101; null, systematic mutation set, mulitple GCR assays PMID:27071721
- DUT1: reduction of function, classical genetics, spontaneous mutator that accumulates AT to CG transversions PMID:16617146
- PDS1: null, classical genetics, increased rate of gross chromosomal rearrangement (GCR) PMID:18585101; null, systematic mutation set, mulitple GCR assays PMID:27071721; null, heterozygous diploid, large-scale survey, SNV rates are elevated relative to wt with a significance level of P < 0.001 PMID:41051315
- DSS4: null, systematic mutation set, elevated spontaneous mutation rate, based on a mother enrichment program escaper frequency of >75%,  PMID:31854076
- NPR2: null, classical genetics, increased forward mutation rate at CAN1 locus; 2 fold PMID:12869630; null, homozygous diploid, large-scale survey, SNV and small indel rates are elevated relative to wt with a significance level of P < 0.05 PMID:41051315
- PMS1: null, classical genetics PMID:8385605; null, homozygous diploid PMID:8385605; null, classical genetics PMID:8264608; 6 more
- SPT10: null, classical genetics PMID:17078097; null, homozygous diploid, large-scale survey, SNV rates are elevated relative to wt with a significance level of P < 0.05 PMID:41051315
- CTF8: null, systematic mutation set, mulitple GCR assays PMID:27071721
- PSF3: null, heterozygous diploid, large-scale survey, SNV rates are elevated relative to wt with a significance level of P < 0.001 PMID:41051315
- RPS6B: overexpression, systematic mutation set, increased forward mutation rate of the CAN1 marker; dosage mutator (dMutator) gene PMID:27585847
- VPS20: null, systematic mutation set, mulitple GCR assays PMID:27071721
- YDL162C: null, systematic mutation set, mulitple GCR assays PMID:27071721; null, homozygous diploid, large-scale survey, SNV rates are elevated relative to wt with a significance level of P < 0.001; small indel and segmen PMID:41051315
- RSC30: null, systematic mutation set, mulitple GCR assays PMID:27071721
- SSZ1 (ribosome-associated complex protein SSZ1): null, systematic mutation set, mulitple GCR assays PMID:27071721
- YGR126W: overexpression, systematic mutation set, increased forward mutation rate of the CAN1 marker; dosage mutator (dMutator) gene PMID:27585847
- ESC2: null, systematic mutation set, mulitple GCR assays PMID:27071721
- CLN3: overexpression, classical genetics, nutrient pre-depletion, chronological-age-dependent increase in frequency relative to wildtype PMID:17710147
- BEM3: null, systematic mutation set, mulitple GCR assays PMID:27071721
- YFH1: repressible, classical genetics PMID:24336748; null, heterozygous diploid, large-scale survey, SNV and chromosomal gain/loss rates are elevated relative to wt with a significance level of P < 0.0 PMID:41051315
- PRE3: reduction of function, classical genetics, increased rate of spontaneous mutation PMID:12940990; null, heterozygous diploid, large-scale survey, SNV rates are elevated relative to wt with a significance level of P < 0.05 PMID:41051315
- TFB4: null, heterozygous diploid, large-scale survey, SNV rates are elevated relative to wt with a significance level of P < 0.05 PMID:41051315
- PWP1: overexpression, systematic mutation set, increased forward mutation rate of the CAN1 marker; dosage mutator (dMutator) gene PMID:27585847
- RQT4: null, systematic mutation set, mulitple GCR assays PMID:27071721
- FMP45: null, systematic mutation set, elevated spontaneous mutation rate, based on a mother enrichment program escaper formation rate of a PMID:31854076
- RNH201: null, classical genetics PMID:20729855; null, classical genetics PMID:30975634; reduction of function, classical genetics PMID:30975634; 1 more
- LCB2: conditional, classical genetics, permissive temperature (25°C) PMID:24336748; null, heterozygous diploid, large-scale survey, SNV rates are elevated relative to wt with a significance level of P < 0.05 PMID:41051315
- POL31: conditional, classical genetics, permissive temperature (30°C) PMID:24336748; null, heterozygous diploid, large-scale survey, SNV rates are elevated relative to wt with a significance level of P < 0.001 PMID:41051315
- PSE1: conditional, classical genetics, permissive temperature (30°C) PMID:24336748
- PEX3: null, classical genetics, elevated spontaneous mutation rate at the CAN1 locus specifically in aged cells PMID:31854076
- PSY3 (Psy3p): null, classical genetics PMID:12972632; null, systematic mutation set PMID:12972632; null, systematic mutation set, increased rate of mutation based on the CAN1 inactivation assay for mispaired bases, frameshifts or  PMID:31647103; 2 more
- OGG1: null, classical genetics, 12-fold increase in canavanine reversion, and increase in the rate of G:C to T:A and G:C to A:T tran PMID:9545197; null, systematic mutation set PMID:12972632; null, classical genetics, UV irradiation PMID:16157879; 3 more
- TEN1: repressible, classical genetics PMID:24336748; null, heterozygous diploid, large-scale survey, SNV rates are elevated relative to wt with a significance level of P < 0.001 PMID:41051315
- PAP2: null, classical genetics PMID:23762389
- GTO3: null, systematic mutation set, elevated spontaneous mutation rate, based on a mother enrichment program escaper formation rate of a PMID:31854076
- IXR1: null, classical genetics, spontaneous mutation frequency markedly higher than wild type PMID:20734765

Further genes annotated to more specific terms (3):
- AGP2 (Agp2p)
- GRX2 (dithiol glutaredoxin GRX2)
- REV1 (deoxycytidyl transferase)
